microRNA set: MOCS3
Species: Homo sapiens
Database: miEAA, miRTarBase mature

microRNAs (55):
- hsa-miR-1273h-5p
- hsa-miR-149-3p
- hsa-miR-152-5p
- hsa-miR-182-3p
- hsa-miR-204-3p
- hsa-miR-218-2-3p
- hsa-miR-24-3p
- hsa-miR-25-5p
- hsa-miR-30b-3p
- hsa-miR-3160-3p
- hsa-miR-3192-5p
- hsa-miR-326
- hsa-miR-330-5p
- hsa-miR-3662
- hsa-miR-3689a-3p
- hsa-miR-3689b-3p
- hsa-miR-3689c
- hsa-miR-377-5p
- hsa-miR-383-3p
- hsa-miR-4284
- hsa-miR-4314
- hsa-miR-4455
- hsa-miR-4487
- hsa-miR-4537
- hsa-miR-455-3p
- hsa-miR-4646-5p
- hsa-miR-4668-5p
- hsa-miR-4728-5p
- hsa-miR-4747-5p
- hsa-miR-4793-3p
- hsa-miR-490-3p
- hsa-miR-514a-5p
- hsa-miR-5186
- hsa-miR-5196-5p
- hsa-miR-550b-2-5p
- hsa-miR-558
- hsa-miR-597-3p
- hsa-miR-6086
- hsa-miR-619-5p
- hsa-miR-6499-3p
- hsa-miR-6506-5p
- hsa-miR-6516-5p
- hsa-miR-658
- hsa-miR-6743-3p
- hsa-miR-6779-5p
- hsa-miR-6780a-5p
- hsa-miR-6785-5p
- hsa-miR-6799-5p
- hsa-miR-6804-5p
- hsa-miR-6883-5p
- hsa-miR-7-5p
- hsa-miR-7106-5p
- hsa-miR-7703
- hsa-miR-7851-3p
- hsa-miR-8069
